bathocuproine sulfonate
Homo sapiens, Harmonizome dataset CTD Gene-Chemical Interactions

Link: http://ctdbase.org/detail.go?type=chem&acc=C028559
Set type: chemical
Association: gene-chemical associations by manual literature curation
Measurement: association by literature curation

Genes (23):
- ATOX1 (antioxidant 1 copper chaperone)
- ATP7A (ATPase copper transporting alpha)
- ATP7B (ATPase copper transporting beta)
- CASP3 (caspase 3)
- CLU (clusterin)
- CP (ceruloplasmin)
- CYCS (cytochrome c, somatic)
- FOS (Fos proto-oncogene, AP-1 transcription factor subunit)
- HMOX1 (heme oxygenase 1)
- HPX (hemopexin)
- JUN (Jun proto-oncogene, AP-1 transcription factor subunit)
- MAPK1 (mitogen-activated protein kinase 1)
- MAPK3 (mitogen-activated protein kinase 3)
- MAPK8 (mitogen-activated protein kinase 8)
- MTF1 (metal regulatory transcription factor 1)
- NFKB1 (nuclear factor kappa B subunit 1)
- NFKBIA (NFKB inhibitor alpha)
- PRNP (prion protein (Kanno blood group))
- SLC31A2 (solute carrier family 31 member 2)
- SP1 (Sp1 transcription factor)
- TNF (tumor necrosis factor)
- TP53 (tumor protein p53)
- TYR (tyrosinase)
